BL7201 (EPS8L2)
Homo sapiens, Harmonizome dataset NURSA Protein Complexes

Set type: protein complex
Association: protein-protein complex associations by identification of protein in complex recovered using IP-MS
Measurement: protein complex by immuno-precipitation followed by mass spectrometry

Genes (149):
UGDH, RARS1, PC, SNX3, SPAG5, OPRL1, EEF1A2, TUBA1C, PHGDH, RFC2, PCBP3, LGALS3, RUVBL2, PCMT1, HNRNPM, DYNLL2, EPRS1, GAPDH, PTBP1, CCT8, AARS1, TARS1, RAE1, DARS1, TRIM21,
PRMT1, GTF2I, FASN, CUL2, TOP2B, HSPA1B, HSPA1L, FIS1, DNAH1, FLNA, HNRNPK, PRKDC, QARS, UBA1, PKM, NHERF1, LMNA, CNOT1, IQGAP1, MATR3, EIF4A2, DDB1, ANXA5, HNRNPU, CORO1B,
CUEDC2, FNDC11, ALDOA, CFL2, RPLP2, HSPB1, NONO, PLEKHG3, SQSTM1, FLII, ENO1, COPZ1, CRBN, TRIP13, FBXO45, ARHGEF2, AIMP2, CLASP2, GCDH, UBA52, BLM, H2BC10, PCBP1, HSPA2, SPART,
LASP1, CCT2, NUMA1, ACTBL2, DDX39A, ELOC, FLNB, ABTB3, YWHAZ, TPI1, CCT7, HSPA5, HSP90AA1, SMARCE1, DCD, ACTN4, MLX, MARS1, LILRB2, IARS1, HSPA8, DSP, HSPA6, KARS1, SKP1,
ANXA2, PCBP2, ELOB, TUBA3E, TUBB6, MYH10, YWHAE, FHL3, EPS8L2, TUBB4B, RIOX1, TKT, LGALS7B, YWHAQ, RPL11, EIF4G1, NDRG1, HECTD3, RPLP0, KHSRP, ALX1, SPTAN1, ACTG1, TUBB2A, STIP1,
EIF4ENIF1, AHNAK, RAVER1, FUBP1, HMGB1P10, TOP2A, TJAP1, TUBB, EEF1A1, RAB33B, TARDBP, PRDX1, HSP90AB1, ACTG2, LARS1, CLTC, TUBB7P, JUP, RBBP7, PLIN3, PUM1, VCP, EEF1G, VIM
